MP_IMPAIRED_DISCRIMINATION_LEARNING
Mus musculus, MSigDB 2026.2.Mm, Mammalian Phenotype Ontology

impaired ability to exhibit a differential response to different stimuli that is achieved by the reinforcement of the desired response for each particular stimulus

Exact source: MP:0012296

Members (14):
- Akt3 (Akt serine/threonine kinase 3)
- Cacna1b (calcium channel, voltage-dependent, N type, alpha 1B subunit)
- Camkk2 (calcium/calmodulin-dependent protein kinase kinase 2, beta)
- Grm5 (glutamate receptor, metabotropic 5)
- Hprt1 (hypoxanthine phosphoribosyltransferase 1)
- Itpr3 (inositol 1,4,5-triphosphate receptor 3)
- Kcnab1 (potassium voltage-gated channel, shaker-related subfamily, beta member 1)
- Nrep (neuronal regeneration related protein)
- Rasgrf1 (RAS protein-specific guanine nucleotide-releasing factor 1)
- Shank3 (SH3 and multiple ankyrin repeat domains 3)
- Syn1 (synapsin I)
- Syn3 (synapsin III)
- Syt4 (synaptotagmin IV)
- Tbr1 (T-box brain transcription factor 1)
